# Skeletal_muscle (part 2 of 5)

Organism: Homo sapiens
Source: Enrichr library Jensen TISSUES
Set type: genes or proteins expressed in a tissue or cell type
Resource: http://tissues.jensenlab.org/

Genes, continued:
RAB12, C1GALT1, TSC1, CCNC, TRIM46, PDPR, PLP2, APEX2, AGMO, PCDHB5, INTU, RBM22, KCTD18, STK38L, BCKDHB, ANGPTL4, SGCG, GDPD2, ENAM, TSFM, DPH6, ARPC5L, LOXL2, VARS2, ZNF782,
PCOLCE2, PDE4D, LOXL1, LIPN, NMT1, LEP, AP3B2, STAT5A, FOXP1, ACSBG1, HIPK3, DNAJC25, PRKRA, AMER1, AIMP1, CENPQ, MGAT4A, LRIG3, POP4, BRCA1, TAF13, TMEM183A, GALNS, FKBP1B, GRK6,
GNRH1, ZNF14, ERLIN1, SDR39U1, RAB6C, MKS1, HP, SMIM10, HPX, TRPV6, LARS2, HOMER3, BDH1, TRAPPC8, GLP2R, FZD4, ADAM9, SLC29A4, TIMM8B, DENND4B, SLC6A9, LRRC23, LPAR1, ZNF233, C8orf58,
ORM2, RFX5, MYO1F, HEPH, AMIGO2, CLK4, KRCC1, CSRP1, GLT1D1, LGMN, LRP4, SIX1, ANKEF1, KAT7, NCK1, INF2, LYST, AGXT2, COMT, GCSH, GIMAP5, CHAC1, TRIP12, CDK20, TSPAN3,
TMCO1, P2RY11, MRGPRX4, SCAMP2, SCFD2, STK10, PLIN2, KRR1, PARK7, CALR, HIPK2, DSN1, MAP2K4, GDAP1L1, MNAT1, TMEM168, TTC19, CEP135, SPAG6, ZNF274, ETV5, TYMS, GRSF1, ZNF484, DDX19A,
ZNF862, PGR, GGT6, RNASEL, KCTD12, CLIC5, KCNK6, CD101, SCN3B, EXTL1, AMOTL2, CHRNB2, TP53INP2, CNTN2, CAPN15, LGR5, NELFCD, MAMSTR, MYOM1, SLC27A4, NUTM2F, SNX2, CRNKL1, CSTF3, EIF1B,
TXNL4B, REPS1, PPM1H, MINAR2, LMNTD2, TEP1, MRGPRD, HAUS2, MYOZ2, CFAP68, STAT1, ITLN1, KLHL29, RREB1, ABT1, CREBL2, TPO, ABHD3, PSME4, RPE, LHX5, KIF13A, VMA21, STAP1, TSPAN32,
PAX7, RFTN1, GJC1, CYP2S1, DDX52, TBC1D8, SEPTIN9, CD44, HECTD1, SYTL2, SLC22A11, ETNK2, MARK3, PRIMA1, ETAA1, MADCAM1, CRTC2, SLC39A4, TM6SF1, SOCS1, THRB, SV2B, EIF3A, VPS13B, MRPL12,
CTDP1, SEC22C, GPATCH4, USP8, ADH1A, DGCR6, CLDN18, CLEC4M, MROH2B, WDR3, SLC7A2, FAM161A, TMEM9, JTB, CEMIP2, SLC30A5, SCN1B, GMPS, LGALS3BP, TCEAL7, SORBS1, SSH3, TRAM1, BTN2A1, PARVA,
MEF2B, C1orf167, LSM6, WNK4, ZNF24, DPYSL2, ZNF595, WASHC5, ING4, CFB, TRAPPC10, DMXL1, TBC1D5, CYB5B, PHF3, DTNBP1, RANGRF, NDUFB10, SPATA17, GNPDA1, SENP7, VPS13A, RC3H1, RARS2, TIMM17B,
RBMXL2, STX18, SHC1, ZNF585B, C1QTNF9, PIGN, HOXA13, ACBD6, MIA2, NDUFS5, ERV3-1, GRB2, RSPH14, KRT8P11, VWA5A, PIP4K2B, TMEM237, DTD1, ZFHX4, MFAP3, HAND2, PKLR, COL17A1, ANKLE2, FRMD4B,
ADARB2, CXorf65, ORC5, IFT140, SASH1, FUT6, ZRSR2, SNX16, HLA-DQA2, NDST2, TIPE1, LAYN, USP18, CACNB3, F10, STAM, PCBP1, MPPED1, ZBTB7A, RND3, KIAA2013, IFT172, MARCHF2, MTSS2, THSD7B,
ZNF619, ZNF839, MICAL1, ANAPC5, TNN, RINT1, NAV2, RYBP, DNAH5, CYBA, WBP1L, RBM15, HS3ST4, SLC4A5, MSTO1, PPARGC1B, STIM1, CINP, ZNF32, TAS2R4, LRIT3, FAM53B, DNAJA3, TWF1, RNF144B,
RESF1, TAF6, TSR1, HSPA5, THG1L, GPR141, DSTN, KLF6, ATP2B1, B3GALNT2, ATG4B, SNAPC2, NFS1, KIF19, REG3G, CCNE2, ELOVL1, CAST, DMWD, CXADR, PPM1F, IFT122, EMP2, PAQR7, TMEM68,
PTPRK, ASB11, ARF6, RFLNB, CATSPERB, RAC2, ZNF620, PPFIBP2, CATSPERT, LYSMD2, GSTT1, TFAP2A, KLK7, LINC01555, UCHL3, CCDC136, POMT1, CLGN, USP46, U2SURP, KCTD13, SRR, HOXC9, RALGAPA2, DHX16,
BTLA, CYP2U1, ZNF525, CFAP44, SAMTOR, GABBR1, SMCO1, CHCHD4, FBXL4, ZNF410, WSB1, MYBPC3, SLC71A2, ATF1, FAHD2B, GLRX5, HTRA1, INHBB, OLFM4, MEIG1, HIRIP3, FKBP5, ZNF600, CRYBG3, ZNF48,
HSPA8, NDUFAF5, DIAPH1, DNALI1, RAB7A, SERTAD4, IRF9, ALDH6A1, CYB561, NR2F6, NVL, PRUNE1, SEC63, SUSD1, BLOC1S5, UBALD1, TNFAIP6, WSCD2, MAGEB18, BICRAL, GAP43, ZNF284, LRRC8A, KIF2C, DEDD,
SLC11A1, TBX10, DPT, SEC31A, ANGEL1, RALY, TSKU, ST7-OT4, ATP10B, SH3RF3, REG4, KRT76, GET4, SRM, LIMK1, PRODH, ZBTB2, GCDH, DGKH, FKRP, ZNF774, SCLT1, STEEP1, MBD3L5, ZNF792,
KIAA1586, RHCE, MMGT1, NOP10, ACAD11, ADARB1, MANSC1, NT5C3A, ZNF341, CEP89, CCDC81, MSRB1, TAPBP, SMCO4, ACCS, PALM3, HLA-E, MFAP4, YBX2, RACK1, RET, TMEM39B, EXOSC7, CLN3, HAMP,
GAK, KPNA3, ZMAT3, TDRD12, ZNF428, MDC1, ESR2, BICRA, CCSER1, GPRASP1, THRAP3, ZFPM1, CTRC, HEATR5B, PDE8B, CNOT6, MAEA, PHOX2A, EIF3D, CLEC4C, SPATA31F1, DKC1, NFKBIB, HERC1, CD55,
RAB31, EFCAB5, FKBP10, GATC, FCHO2, RHOA, OR56B4, RAE1, CAD, CCDC126, MYRFL, DCAF13, KIF7, DHX37, FAM149A, ERN1, CAT, ZCCHC3, ZNF248, ANKS1B, DYNLRB2, RPS20, GDI2, ENTREP2, MARCHF6,
AFF2, PTPRJ, SLC22A8, CHPT1, FAXC, C9orf40, SNX25, ITIH5, GPNMB, ZNF236, ZNF217, LSS, CHKA, TLN1, NDUFS6, LRRC39, KCNK3, SPMIP9, ELMOD1, CDH13, ABCF3, RGR, KIR3DX1, CYP2E1, SAR1B,
NUF2, ADAM7, LSM14B, PYGO1, IFT54, HOXC10, CDPF1, SCN1A, EIF4EBP1, SBF1, EFHC1, ZNF678, NR1I3, NMRK1, FGFR1OP2, OR2W3, ZNF440, ARGFX, IQUB, CCNE1, MPI, P4HB, CES3, KDM4C, ZNF28,
PRPF38B, PTPN13, NAALADL2, ZNF227, LRRN4, ARHGAP22, DRC12, GCNT2, CYREN, MYORG, CXorf66, ARRDC3, DAAM1, ZXDC, PLPPR2, GLS2, PWP2, VEZF1, GALNT16, CYB5A, ADCY7, ABCB10, ENO3, HELT, ALAS1,
KCNG2, WDR55, FKBP2, GPRIN1, POLR2K, GGH, SMARCD2, TTC5, LRP11, PDYN, CD82, CD83, TRIM63, MAMLD1, SH3TC1, ALPK3, PLEKHO1, COPS7A, SRCIN1, NUP210L, PNPO, BCL2L15, CD1E, APBA2, INTS9,
TIMP4, RAB8B, KNTC1, SPRY2, TNNT2, ANKRD22, TOE1, HILPDA, CLYBL, AAGAB, TERB1, KEL, CAB39, HNF1B, PHF21A, CCDC62, PAAF1, FAAH, PRR3, MTFMT, DEFB125, DNPEP, USP49, DGLUCY, TRMT13,
TEX12, EPYC, KIF16B, LTBR, EPHX2, USO1, SMPX, GDF11, NEGR1, DBNDD2, OLIG3, KBTBD8, PSMC3IP, MTUS2, MYO9A, FBXO8, AGAP7P, DHX15, SLC35D1, SMYD5, AIRIM, NEURL1, SLC38A2, DDX39B, CSF1R,
WDR53, CATSPER3, CASP4, FAM131A, PDCL2, TCF3, ARHGEF33, RPL21, COX7B, APOL4, ADH4, RARA, IFT43, PLEKHA6, ICAM2, SATB1, ARPC5, TRMT1, GMDS, LRTM2, ALAD, PRIMPOL, GART, CPOX, MED22,
APOL6, COMMD6, NRK, TM4SF1, COPS6, TRIOBP, ROR2, DCD, DPP9, DONSON, RASD1, CCDC43, MAPK3, HCFC2, C22orf23, PIK3R3, PHF5A, GAL3ST1, FAM81B, MMP19, RNF157, LOC100996643, MRPS21, NAGA, RRM2,
POLR2H, FBXO32, KIF12, NPL, CENPI, FBXO27, MFSD6, HRNR, WNK1, IAH1, DOCK3, ABCA5, SCN4A, VNN3P, OFCC1, CPXCR1, RICTOR, RPS6, BTN3A1, DBX1, GPR183, GRAP2, SRP19, TSPAN16, GABRA2,
RBBP5, GBX1, SOX3, MOXD1, NKD2, ZNF566, KIF11, FLT1, GEMIN7, HDHD2, NOL11, ANXA9, USF1, DCAKD, AKAP9, CASZ1, GSPT1, PNO1, TMEM38A, KIAA1671, MSS51, CBX1, PIGQ, KHSRP, TAGLN,
TSPAN7, SWT1, NAP1L1, CYP2C8, TEPSIN, ADA2, ING3, SS18L1, ARSD, CCDC175, RIMS3, CASQ2, PLSCR5, C20orf144, CXCL8, NUDT16, CBR3, TAF15, HNMT, RPS3, RAB3C, ANK3, AIF1L, PRKG1, LONRF1,
TUBAL3, IL1RAPL2, SHMT1, TMEM18, DKK1, DLL3, DCP1B, MMAB, COL14A1, PRAME, CD40, CFAP43, ENO2, TTC31, AQP4, XYLB, GTF2I, AC145212, ANXA6, SEPSECS, ESPNL, ZNF503, SAP30BP, C6orf89, FBLN5,
CTU2, DDX50, SPMIP7, CEND1, NYAP1, PPP1R42, ATXN7, AGBL4, IDH3B, DEFB132, LRRC4C, TTC21B, PPP1R15B, CPT1B, PNPLA2, ANKRD13C-DT, KRABD1, UBL4B, KBTBD3, IDH2, VEPH1, GDNF, PLBD1, COQ8B, GRPEL2,
MYH15, TXNDC8, PIGU, ITIH2, ZNF699, NFATC4, ZNF696, CSAD, SYTL3, FGL1, TNNC1, XPC, BORCS6, SLC25A23, EXOSC9, SARS2, POLR2J, GJB1, ANKRD13C, RNF19A, NUP35, PP13004, PI4K2B, TBKBP1, SNX18,
EPM2A, CDC50A, SLC9A6, UTP14C, FRY, FIBCD1, NRGN, STARD10, RGPD4, TMEM135, MXRA8, CD274, BAG4, IFT80, HOXA9, XPNPEP2, ADSS2, SDCCAG8, BCL2L1, SSRP1, TTC33, PRSS21, AVPR1B, PPP1R37, EPB41,
MBOAT1, TBX1, NAT1, MYL7, PSMB8, NTHL1, C2CD2, LHPP, CIB2, BTNL3, DTX4, MTCH2, TP53INP1, ZNF841, HSF1, PDZRN3, VAMP5, ATP1A1, CPTP, MAST2, TESPA1, SCYL1, SYNPO2L, H7BYR5, SNX12,
SFRP4, NKX1-1, SPOCK2, LOC100288336, RAB2A, PITX2, CALCA, INPP5E, MAL, HNF4A, PCDH20, LOX, PHLDB2, CABP7, STXBP5, CDC14B, ZNF83, NR3C1, RASL10B, DYNC1H1, LY75-CD302, CCDC167, TLCD3A, GRIA2, PPARGC1A,
VAMP4, FRG2C, RPS6KA4, PIN1, ASNSD1, MTCL3, KLHL8, PPT1, SLC35H1, SMIM14, API5, NUPR1, INSM1, CYP4F11, ATP1B2, DNAAF6, SPAG17, LRRC75A, TLK1, SPTA1, TMEM63A, ADGRF5, DAP3, AOC1, KPNA2,
RHOB, BRAF, HMOX1, ZPR1, GET1, SLITRK4, NAV3, EBAG9, PTF1A, RFK, EYA1, SDHA, PI3, ZSCAN9, NUBPL, TSPEAR, ARMC10, MTA1, DUSP8, GCNA, DCAF5, LRRTM2, ALB, DDX21, GPBP1,
LARP6, AFAP1L1, TMEM208, FLT3LG, RMND5B, TBX21, IGSF9B, CPT2, YIPF5, SURF6, DPH1, AP1G2, GCA, PDE3B, PTGIS, CCDC185, MUSTN1, UQCC5, H2BC10, ITGA9, MICU3, NT5C, IL18, CRYZ, ARK2N,
GATM, CBFA2T3, SLC2A14, MIEF2, YPEL4, AL603926, ALKBH4, FCRL2, SEC24A, CT45A1, PPT2, BMPR1A, NR4A3, SCG2, PLEKHA4, INSM2, NLGN2, RPS19, PKN2, IBSP, ARL4C, PTPN22, H3-4, DICER1, ALPP,
POLM, GABARAPL3, PTCH2, SLC15A3, NTMT1, PIR, APMAP, IGF2BP2-AS1, RSPH9, ARFGEF3, ADAMTS4, CRYBG2, SDHAF4, PRNT, NHEJ1, TMEM185A, PPP1R14A, VCF2, CASP7, IDH3A, PSEN2, BNIP2, NES, PSMD7, RAP1GAP2,
SLC22A25, EXOSC1, ZNF222, EPB41L4B, PIAS1, ELF2, TAGLN2, ADA, TEX26, PROX2, PDE11A, AHCTF1, CTDNEP1, ARPC3, MAB21L1, MAGEH1, VSIG10, MFSD12, H2BC21, STRBP, CLPX, FBXL3, KLHDC4, ACTRT2, PBX1,
NPAS3, MCAM, NCF1, HTR2C, ACR, DSPP, TMEM143, KCNJ2, MAP7D1, FXR2, JKAMP, PKIA, RPS8, HLA-C, CLEC1A, CTDSPL, TAF6L, LAMTOR1, CUTA, EMILIN3, TAX1BP1, VPS16, CRIM1, PSMC5, TAOK2,
PEX3, ZNF667, CPSF2, NME4, CELF2, BST2, KRT37, POLR2G, VXN, AKAP12, SIDT1, EIF4G1, SYCP2L, DIMT1, TRIP11, KLHL31, RPL17-C18orf32, MACROD1, MDH1, FCN1, VPS37D, PEX13, RAPSN, EIF1, ACSM2A,
PKIB, NACAD, PRMT7, DBN1, ALKBH8, H2BC3, SMC3, TMEM259, PSKH2, GFRA4, PLAT, ZNF652, TCTN1, RCBTB1, SRSF10, CARMIL3, TWSG1, SLC9A2, WDR18, OASL, AIFM2, PSPC1, APOBEC3C, WDR49, PSMG1,
MYO5C, CDO1, MAGED2, KBTBD4, ZC2HC1C, XTBD1, NSUN4, ZNF133, ADAM17, PHLDA2, ZBTB38, RBM43, GBP1, LARP1, PIKFYVE, PMPCA, IRF7, SNAP91, RANGAP1, SPMIP2, RBSN, RNPC3, LTC4S, SEC62, GAREM2,
CHD9, PSMB1, CASP5, BMERB1, PCDHB16, MT-CO3, DSCR4, ADHFE1, PGAM2, TIMELESS, CDT1, SETD9, PHRF1, DSCC1, SUN3, KCTD6, SNX5, AP4S1, DNAJC28, SRRM2, WBP4, CSNK1E, MAD2L1, MRPL37, UBR2,
CTNS, PLA2G10, THSD1, CPPED1, ETS2, BBS2, RBM12, ARHGAP18, CCDC69, PTPA, TTF2, MARCHF5, SRCAP, CT47A12, CHURC1-FNTB, SYNE2, FOXK2, ABCG8, NEK7, GDF10, ANKRD30B, ATP5MG, PXYLP1, MLH3, SPRYD4,
KSR1, FCAR, KCNJ5, SART1, TRIB2, KIF5A, RAB11FIP3, GTF3C1, GUSB, NOTCH1, HCK, CFD, CERS3, CALCOCO2, PAPOLA, ATP6V1B1, EPAS1, PKN1, RASEF, SLC10A7, DYRK1A, PAK4, UBA52, MMP26, OPN3,
SUB1, KEAP1, GPR61, STT3B, TBCC, DCHS2, GIPC1, BEX4, MYDGF, OVOL1, ZBTB48, DUSP3, AGAP1, CFAP184, SOWAHB, NFKBIZ, ATF2, GRINA, HAS3, ALG13, PAF1, PLCB1, CEP70, SLC4A4, BDP1,
CCM2, SUPT6H, ST6GALNAC2, TM9SF4, KHDRBS3, GATA3, CCDC198, TOLLIP, GFM1, GLB1L, UBQLN4, ZNF138, ZFPL1, KITLG, GNA11, SGCE, NDUFAF3, NUDT5, ZNF81, BRI3BP, USP35, ATP6V0C, TMEM220, TMEM196, TSPAN14,
PRRX2, SIGMAR1, HEATR5A, MRGPRE, SREK1, HSPA6, KLF12, DOCK7, HTR2B, DPF2, SCRT1, ELOC, PITX1, LOC101059935, UGT3A2, EXOC3, MAGED4B, CFAP206, ZNF784, MAGI3, FGF19, RSPO2, BMPER, RAP2C, AK5,
ACVR2B, PYDC1, DCXR, NUB1, ACTR2, TMPRSS4, DPY30, SHC3, ACAT2, YAP1, NTAN1, ZMYND11, TMEM106A, PTGR1, MS4A5, PIK3R4, DMTF1, USP19, NAP1L5, ENGASE, CRB3, SELP, ZSCAN12, HS6ST1, IL7,
SAPCD1, TEAD2, MBD3L2, PARN, SYNJ2, MCM6, VPS53, GTF2E2, LCLAT1, ALOX5, PTPRS, ITGAV, HUNK, C1QA, TSPAN5, WIPI1, AURKA, TFDP1, THNSL1, AVPI1, GLTP, PLCL1, CENPU, DCPH1, DDX18,
ANAPC15, ACP1, KIAA0319, THOC6, OAZ1, TMEM59L, PRRG4, POLR3E, USP2, PRPF18, TBC1D1, ELF4, DYNC1I1, NFAM1, SULF2, SPATA12, KAT6B, HECTD2, SPIN1, KCNG1, MYOM2, NOMO2, APEX1, CERT1, ATAD3C,
GHITM, MACC1, TTC14, PPIL1, STXBP6, KIAA0319L, LNPEP, QKI, TRMT6, AMD1, PLA2G2C, ZDHHC17, CYP51A1, PAN2, HMX3, ANKRD34A, TEFM, DRP2, RNF40, GPATCH2L, TRPC4AP, ACSL5, CRCP, MRPL38, SLC28A3,
WAS, FAAP20, TNFSF4, RPAP3, EXOC3-AS1, FAM185A, KCNE3, SSBP1, ZC3H13, RASA4B, MYH2, LYPD5, DCAF6, DDHD1, ZNF606, FADD, FAM47B, SCAF11, NR2F2, LHFPL3, GALNT11, RNF2, TMEM101, SLC7A1, HORMAD1,
SRP14, TCF7L1, SNX14, LOC388813, HLA-A, CCDC124, RPS6KC1, PLEKHB2, SLC5A3, ZDHHC12, SLC10A2, UBP1, TMEM44, WIPI2, AKR1A1, CDK2AP2, DDX19B, GCHFR, ERVFRD-1, CXCR4, FAM161B, COMMD4, TOR1B, ZNF880, TUBB,
GOLGA1, TMEM242, AKT3, POLR2J3, H3-5, SLC27A3, LMOD2, CLK1, LRFN3, AKNAD1, CCHCR1, POLR1E, PLXNA1, C6orf163, ZNF709, KATNB1, TAPBPL, SLC9A3, ADCY9, LYSMD3, ISYNA1, ADIG, WDR76, SPMIP5, B3GNT7,
ESF1, XPO7, ARRDC2, SPMIP4, PML, OSBP, TNFRSF10D, C8orf48, C7, KLHL1, SLC9D1, TRIM38, SHANK1, CDK10, NEURL1B, NDUFA11, FER1L6, AP2M1, NPFFR1, DUS1L, PRPF19, DAB1, HEMK1, TIGD7, HGS,
ADGRD1, POM121L12, SAP30, AFG1L, SERTAD1, CTSL, CD53, RAB11FIP4, INIP, CETN1, CCDC87, EIF2AK1, SLC1A6, DERA, PLAAT2, ANXA8L1, LGI3, GPR88, OR8S1, SLC35B1, CDH20, KLHDC9, CALHM1, AKR1C2, BAAT,
PARM1, FAF2, CCDC25, DNASE2, THOP1, ISCA1, OSTF1, DRC7, CA3, PRR23A, VAPA, CETN3, SLC25A21, H2BC14, DIRAS2, NOBOX, CD276, PNISR, SGCB, TMEM167A, TMPRSS12, SLC25A35, INSL5, ADSS1, MNT,
ATRNL1, CASS4, KRT15, CHD8, MPLKIP, BTD, MORF4L2, MSANTD2, USP54, CENPT, DCDC2, ALOX5AP, KDM2B, RBBP8, POLR2B, PIGZ, KNDC1, PECR, TBC1D3H, RSPH4A, FAM174B, ABCC5, ATF7, FSIP1, ADAMTS17,
PRXL2C, COMP, POLDIP3, GPR132, COL5A1, TMEM74B, ALG5, SMN1, NIPAL3, GATD1, SLN, NIPSNAP1, CHST3, ATP11A, PRAP1, ZNF549, NDRG4, DCAF12, HSF4, IPO13, WASHC4, MYF6, PHKB, LARP1B, PLK2,
PPP3R1, SEMA3E, CFAP298, KCNC4, LY6E, FSD2, AMN1, RGS2, Q9P1D0, DENND4C, INTS13, SPICE1, AASDH, RPL10L, CLEC2L, GPR18, VIPAS39, ARHGEF11, SMO, COX7A2L, AMBP, MOB1A, DNAJC18, LRBA, DEFB108B,
RFNG, SUCLG1, AGPS, SCD5, DHRS13, C8orf82, CDC20B, PDCL3, SLC25A13, ZNF835, H2BW1, GJD3, CCT5, KIF25, GNAS, CLIC2, RANBP1, EFHD2, COL4A4, CNTNAP4, ARID5A, POLQ, TIMM8A, CHST1, IGFLR1,
LRP5, PLAUR, CCL2, YK019, PAX5, NEURL4, INAVA, CCN3, TRIP10, GRIP1, EIF3I, SYT14, HTATIP2, NIPSNAP3A, FAM78A, FCRL5, RAB27A, MED4, WARS2, E7ENT1, ATP9A, BTF3L4, DUSP22, PGAP6, ZBTB34,
PAPSS2, ATG13, RASGRP3, EPHA1, TRIM14, TMEM35A, NFE2L2, MYRIP, DNAH6, GAL, RRAGC, ABHD10, ATP1B3, ZNF398, USP48, ZNF529, SYCE1, ARTN, ATP6V1G1, SERTAD2, SLC9A5, C5, EGF, UXS1, CCDC24,
ABLIM3, TASOR2, MTPN, JSRP1, MEX3D, STAT4, TLCD3B, XPO6, ZFTRAF1, DNAJC6, KCTD9, ZG16B, SRSF5, DDX3Y, LHX9, TTC9B, UBC, IGIP, H4C2, CABLES2, ATRIP, NCSTN, ACBD5, PUS7, FCN3,
GPR160, EFNA1, KLHDC10, MEIOC, ADRA2B, BCL9, PTAR1, TRIM27, MMD, RTN4RL2, EMC1, ZNF418, SLC35F4, PLXNA2, NPIPA1, XKR7, CEP170, PSME3, SUSD2, FAM50A, H2BC15, INO80, TENM2, DCUN1D2, MCRIP2,
LRRC75B, ZNF45, SIGLEC10, EVC, DACT2, SPATA16, PLA2G4A, CTSS, TXNL1, LRP10, HOXA5, NOS2, BEX3, IL1R2, TPH1, SLC14A1, TMOD4, SAMD15, CYLC1, RNF8, E7EN36, CDC50B, DR1, TXNDC11, BGN,
GLIPR1L2, AP1G1, RDH13, TUSC3, C18orf63, CIT, DCAF15, MLANA, APAF1, PCK2, METAP2, CDHR2, DDHD2, ABI3BP, MARF1, PLEKHM1, MRPL57, LINC01548, SPINK13, TECPR1, PCK1, GFUS, GYS2, ZC3H11A, CCP110,
RUNDC1, CCR9, PPIF, LRRN3, KCTD19, LXN, RBM27, TMEM138, TFAP2B, HSPA1A, SMAD2, TGDS, ACTA1, TNFAIP3, B4GALT5, CHIC1, SP4, IPO11, ZNF616, SRPK3, LRRC19, EED, PPP1R13B, TENT4B, MIEF1,
CARMIL2, FAM171A1, CCDC120, TRPC7, SP3, ZDHHC4, DHX35, FEZ1, RAVER1, ASF1A, PTH1R, ASPA, CSDC2, EIF3G, IL13, TXNDC2, MTX2, MAP2, LPCAT2, LRPPRC, ABR, AMIGO3, NDUFS4, RPGRIP1, SNRPB2,
FERMT2, NECAB3, RAB15, IFI16, SOX4, TAOK3, SYNGR1, FAM76B, SPOCK1, ZNF16, ZNF318, PKD1L1-AS1, LYZL1, SLC31A1, KLHL42, ADGRD2, RPS15A, SPZ1, CHRM1, ATF7IP2, FASTKD3, TCP10L, EIF4EBP2, CD93, KCNH2,
DHRSX, WDR59, RAB29, ORAI3, COBLL1, FMO4, SLC22A23, FBXL8, ZNF568, HSBP1L1, GRN, RTKN2, B2M, CBX3, ANTKMT, CAPN12, GFRA1, CCDC181, MOB3C, LPGAT1, RPL13A, ADAMDEC1, ENAH, DPPA2, TPSD1,
RPS24, NKTR, ATP5F1B, PLEKHF1, KLF16, PIK3C2A, NFIX, DPY19L1, JADE2, TRAF2, INPP5J, ZNF765, REPIN1, TRMT112, EIF2S2, EXTL3, SSH2, TMEM187, DET1, XKR9, LINC01599, COPZ2, CLVS1, MGAT4C, ATP6V1G2,
GOLGA7B, GMFB, TOMM70, RPL7L1, KLHDC8B, KATNIP, FASLG, BLVRA, HOXB8, ARHGAP15, SLC26A2, CPSF4, MFSD8, H2AC11, FBXL2, MUS81, LGALS9C, SUMO1, PNPLA7, PLB1, HSPA1B, CHD7, CMTM1, RETSAT, NCKAP1L,
GPLD1, KLHL35, BROX, EIF5, ENTPD5, MPRIP, DCAF4L1, MXI1, VSTM1, CAPNS1, CD74, SGIP1, ATP2C2, TEC, KCNJ10, PROS1, CYSLTR2, TIAL1, SLX1B, NT5C1B, CENPB, ZNF605, IL36R, PRXL2B, MRPL23,
SPIN3, MAP2K3, RMDN2, TTLL7, BLTP1, ZNF319, SBK2, REC8, L2HGDH, SPAG7, ADRA1D, SUSD6, MNS1, TTLL9, CREBBP, IHH, TRMO, DENND1B, CAMSAP2, ADAM10, CLPS, SON, COX11, BCLAF3, CPN2,
FGF8, FMO3, SLC12A1, STC2, SLC51B, UROS, DBF4, ZNF470, PHYH, CLCNKA, SEH1L, FUZ, CXCR6, DNAJC7, FNBP4, COQ9, KIF23, PCM1, LGI4, RAB8A, A6NFM0, GPR150, ZSCAN32, MYOG, PADI1,
UIMC1, ELP6, CCND2, SMARCA2, ZNF114, H2AC16, PLIN3, HCRT, CLOCK, UGT2B7, LOC124907423, XAF1, CXCL3, MUTYH, TREX1, NCKIPSD, METTL14, TENT5A, GLUD2, STN1, ZBED8, METTL5, PTGR2, ANKDD1B, GRM3,
GXYLT2, RPS5, NUP93, RNFT1, NQO1, E7EQL1, CDC73, MGME1, PRPS2, PABPC1, SEC13, PSMA2, ANKMY2, DEUP1, MYADML2, CMC2, MAPK9, XAGE2, OTOS, DGCR2, RPS27A, ATF7IP, MAGEA4, TMEM161A, CNTF,
CCDC70, AKR7A2, SURF4, MED6, TXNRD1, PMCH, USP33, ECT2L, S100A13, DYNLL1, GIGYF1, ZNF211, SLX9, TMC2, CSNK1G2, MYH6, ZDHHC14, ST6GALNAC4, PTPN23, TMED4, MRPL17, PANK4, KDF1, CFL1, CREBRF,
C2orf69, KCNE5, CATSPER2, PARP4, GFOD1, TMOD3, EVL, RTN2, MEF2A, DUSP28, ERI3, CRY1, GPATCH2, TLDC2, TOMM6, NAPB, RASA3, RTP4, PAM16, STK3, GKAP1, RP1-241P17, DNAJC3, PROM1, NR4A1,
LRRC18, DUSP14, UBR4, VEGFC, ZNF644, URB2, PRR15L, OBSCN-AS1, ICE2, RPS27, COL6A6, ARMCX3, FBLN1, CRBN, RPL19, MYPOP, AP2A1, ZBTB24, SRP9, JAM3, ZNF649, NOP56, PLCD4, REM1, CAVIN1,
PHF13, RARRES2, ART4, TNNC2, AGTR1, GCC2, SYDE2, ZNF540, HNRNPA2B1, NEIL2, UNC93B1, MBD4, MARCHF1, HSPB1, SF3A1, DENND2A, ATF6B, POLI, ARHGEF38, FGD4, LOC81691, TNK2, LAPTM5, YPEL3, TUBB6,
RCBTB2, SAMD13, EGFL7, OCRL, FXYD3, GABRG1, GTF2H3, DDRGK1, GAS2L3, ABCA1, PRKCI, HLA-DPA1, IL20RB, STRAP, ZC3H7A, SMYD2, CCT2, KIAA1217, TACC1, ESCO1, OAZ2, LETM1, MPC1, BAHCC1, FKBP7,
SCGB2A1, MFAP2, TMBIM4, RASGEF1A, RTL9, IL36A, SLC16A9, UBL5, HSH2D, PKP1, LNPK, TTLL12, MED16, ZNF101, P3H4, LMTK2, PSAPL1, RWDD1, SIM1, SCN2B, PATZ1, RAB11FIP2, SNRK, DHH, UBE4B,
YIF1A, NUDT8, NBAS, ARGLU1, FRMD1, AGPAT5, ACTR6, TCEAL9, ARHGEF10L, HAT1, TIRAP, ARHGAP24, KRTAP24-1, PANK3, C1QTNF9B, URM1, TDO2, NFIA, SULT1C3, NHERF1, COLGALT1, CD300LF, ERICH1, VGLL4, ARHGAP28,
AJAP1, PRPS1, RTL8C, BRD4, TMBIM1, C12orf42, HDHD5, ZNF337, LSM11, KANSL2, YPEL5, RCAN2, KLHL28, BEND5, TDRKH, FUCA1, ORAI1, PLD6, AKAP10, ZMPSTE24, AOC2, CCDC149, DHODH, SLCO2A1, MAB21L2,
TSPYL1, TMED9, FAU, CATSPERG, CLEC16A, ELOVL6, RNF145, CAMKK2, R3HDM2, COQ6, LRRC4B, FAM13A, PEX10, VPS37B, IMPA1, DCTN5, TCIM, ZNF677, SELENOT, CPEB1, CAND2, MRPL43, ARFGAP2, TMEM235, NUTF2,
FAM3C, TGS1, UTP11, FBXL12, WDR82, ADD3, PMPCB, UBXN4, FANCL, RNF168, DNAI3, ANXA2R, TMEM45B, ST3GAL6, SMG7, STX5, LAT2, GGPS1, SP100, UNC80, TNNI3, FOSL2, KPNA6, HCLS1, UBA5,
NDUFA13, TAF10, CDV3, RNASEH2C, GMPR, SLC26A7, OR10K1, CAPN3, DNAH1, SPACA9, SLC13A3, CTCF, DUSP29, TBXAS1, PAICS, CCDC191, FAM9B, OLFML3, AMOT, THYN1, RUBCN, GPR75, FMO1, DUSP13B, LAPTM4B,
APBA1, NAALADL1, TFAP4, EVPL, BMP1, ZNF746, ATXN3L, RING1, CDH1, TMEM219, GRAMD1C, PCSK7, H2AX, GARNL3, TNPO2, DNAJC11, CYP2D6, LEO1, RNF180, SPCS3, PPIA, DERL1, MTA2, HS3ST5, MX2,
METTL21C, IL2RG, KRTAP4-7, OAT, SRSF4, ZNF527, C3orf36, MRPS11, RELA, MTM1, ELOA3P, EME2, SMC2, TECRL, ABCF1, ERLEC1, BICD2, CCBE1, ZFYVE16, HNRNPLL, NPY5R, PCIF1, SCNN1A, PALLD, EMSY,
ATP8B3, EMD, PSD4, IFITM3, NKAPD1, ITGAE, GNPTG, NDUFA6, YTHDF2, HRH3, ACSL4, DEFB127, EXOG, LSMEM2, SYPL2, TMEM38B, FAM151A, SHISA8, PEG3, HACD2, DNAI7, ADGRL3, PAGR1, WASF3, HNRNPC,
FAM217A, LRFN2, IFT38, BPIFB3, ASH1L, TADA2A, FBXL14, KLC3, PPM1N, PIGG, WDR35, LRRC1, NOL10, BIRC8, SELENOS, CEMIP, TUBGCP2, UCK2, ZNF443, ZNF431, SACM1L, POLR2E, CHST7, RAP1B, TRIM54,
B4GALT1, SPECC1, KCTD4, ABCA7, LMAN2, PDCD4, LDHD, TRAPPC11, PLGRKT, SOS1, CRACR2A, CARD9, LDLRAD3, HSPD1, NAPG, OMD, ZNF343, EXOC3L1, SPTBN1, SGCD, EMB, RGL2, ANKRD2, GGT5, GSAP,
ITPR3, HIC2, LAPTM4A, ZBED5, SAA2, ZNF461, ZNF471, PKP2, COL15A1, SLC38A10, HCCS, ZNF132, SCO2, PHOSPHO2, MYO9B, EIF2AK2, ARSA, TMEM177, RTBDN, TCF12, CDR2, PEF1, USP4, NRN1L, SMPD3,
GABRA6, ZNF823, MCCD1, ZBTB14, KIF4B, SEL1L, SCPEP1, ZNF282, TAFA4, GOLGA2, TMOD1, UGP2, PPP2R2C, NOL4, CPSF6, HMBOX1, BCL11A, FOXH1, RAP1GDS1, RFC4, RSL1D1, SPATA20, MYB, PPP1CB, PSG1,
RBM42, LRP8, AGAP4, LY96, PDGFD, C5orf58, DPYD, MANEA, SNTB2, KLHL15, ICA1L, TCEAL4, B3GAT3, VPS72, CIB1, DCUN1D1, ATP5PO, ACAD8, BRDT, MYCL, CLCN1, SCAP, TMSB10, ATP1B1, SYNGR4,
ASTE1, ERC1, YY2, LOXL3, CENPE, GNE, CLPTM1, CHEK1, IQCK, PSRC1, CLEC2B, ZSCAN20, LIMK2, FASN, CIMAP1A, ARHGAP27, RUSF1, OSBPL6, PTTG1IP, CHRAC1, LASP1, TJAP1, TTC16, PSMB4, CCDC82,
STK17A, SIL1, YTHDC1, MYBPC1, ACTR1B, CDC42BPA, MRAP2, SUSD4, MRPL19, BCAR3, TBC1D14, SLC22A16, BARD1, TSPY4, KRT9, HSD17B7, OXSR1, TMEM184B, EIF2B1, LOC124904077, ERCC6L2, PPP1R12B, MLLT1, FAM162B, RASSF3,
HK2, CXCL11, HPGDS, Q5VZ43, MPHOSPH9, TRMT61A, GAL3ST4, OAS3, DRC2, QPCTL, ASAH1, SH3PXD2A, GRB14, COL18A1, TTLL2, CHRNA1, PRSS53, LYSMD1, ANG, COX7C, CARS1, CCDC134, THOC1, PXN, SNRPD1,
RPS7, SLC9B1, TSPAN2, ARHGEF6, IMPDH1, ZNF79, HNRNPD, MYH7B, CMTM8, SLC29A2, DUSP1, ARMH3, ZNF331, SREBF1, SNX33, OTOP2, SNX24, SLA, HSPH1, ZNF433, NSDHL, TMX3, AP3M2, DNAJC2, RBMX,
CBY1, RGS17, POM121L7P, SZRD1, ADAM23, ATG16L2, DLGAP2, LBX1, PRPF40B, GPRASP2, DPYSL3, BAZ2A, DRAM2, ERG28, VWA3A, C16orf78, UGGT1, HYAL1, AS3MT, RIC3, PLOD1, CDK4, CIAPIN1, RGL3, H2AC14,
EPM2AIP1, ZSWIM6, MFRP, MCC, LRPAP1, USP31, NEK11, RGMA, ETFA, SLC4A1, PIGA, RNF44, STAC, LRRC59, CIB3, PNMA8B, CC2D1A, THY1, NUCB2, PDIA5, GRP, RNF146, AKT2, OGT, BORCS5,
ZNF546, H3-3B, TMEM229A, PUM2, ORM1, DHRS7B, CYB5R3, BCAS4, ZKSCAN2, MTREX, COPS3, FNTA, CACNA1G, AKIP1, PHYKPL, GTPBP8, PLET1, CLTB, CERS5, HSD3B1, MDGA2, SLAMF7, HOXA4, DIPK1C, FOCAD,
JAZF1, ADCY5, NADK2, LARP7, PLA2G15, LINC01465, AKAP3, SYT16, HADHB, SOD2, MAML3, KLHL36, ALDH1A2, RAB23, IBTK, NEDD9, TBC1D2B, AQP3, HIKESHI, RGS14, CFAP100, SORBS3, FBXO28, RRM2B, IMMT,
TREM2, AGFG2, NMRAL1, PLEKHO2, SPMIP3, RIDA, RNF17, UBE2E2, LCE1D, TTC17, CTU1, FBRS, PHEX, XRN2, FAM167B, HSCB, ZNF322, RTCA, RHO, SLITRK1, ZNF134, SLC17A5, PEX11B, CSNK2A2, PDZD9,
GPT2, TBC1D22A, YWHAG, UBL3, OR5L1, TP73, CCN5, ABHD17A, PTCD1, LILRA4, C5orf15, TRPM1, ANKS3, EAF2, GTPBP4, ST6GAL2, MCAT, TEX55, POLA2, EDN1, BTRC, EXOC2, ASCL3, CS, TMEM243,
GRIPAP1, HAND1, KIRREL3, C18ORF21, SEPTIN1, PCSK5, SLC46A3, SPMAP1, SESN3, LSM1, CYSRT1, KLF13, LRATD1, RHOBTB2, CACUL1, ZC3H4, PSMB7, C17orf75, ZNF12, ART5, FNIP1, NDUFAF8, ATAD1, DYNLT2B, NFIC,
GAPDH, LMLN, TNFRSF8, LSM7, ZFP36L1, ARK2C, ASB7, EAF1, SLC12A8, NWD1, TMEM130, SAXO6, CCDC51, LRRFIP2, NLN, DNAJC4, ITGA6, CCR6, SFXN5, ATXN2L, PAXX, LOC729974, ZNF124, GPR34, BPNT2,
DEAF1, ZC2HC1B, IL33, SUSD5, FAM138C, COA4, ALKAL2, PPP1CA, GARIN4, LAMC1, CDKN1B, CEP85, EIF4E2, ELF1, CEP170B, LMOD3, NOA1, ST3GAL1, MIGA1, DEFB118, EOGT, COQ10A, TTC1, AKIRIN2, BMF,
HRC, KPTN, SLC29A1, RNF181, PLA2G2A, FAM114A1, GRAMD4, EXOC7, PDZD2, TMCC2, SUMO4, MUM1, HSPB7, STEAP1, MAML1, KL, CABP1, PRKAA1, DMD, DIPK1A, FAM120A2P, CLASRP, POLR1A, B7WPI5, AANAT,
TMEM80, CSDE1, SEMA5A, ATP5PB, ZNF593, GRIN2C, PITHD1, RANBP2, VPS39, SAMD4A, MRGPRF, WDTC1, PDGFRB, PLD4, GNPDA2, TADA2B, ST3GAL5, GBE1, TMEM233, BRMS1, RERG, GPC1, OXSM, ITGB3, TMEM258,
SCX, PENK, BACH2, NME9, TMEM245, AXIN1, RIPPLY1, NDOR1, ENTPD1, LGALS1, POMGNT1, ENPP1, POLR3F, CKB, CBS, PDLIM1, FCGRT, TMEM50B, DBNDD1, SLC10A4, PSMA1, RBM28, PGPEP1L, GPKOW, FAM86C1P,
FHIP1A, MBTPS2, DEFB114, MAP9, NMUR2, ZNF814, ZNF326, CFDP1, CLTC, KLF9, ASCC3, NDUFS1, FGFRL1, USP17L18, LRRC57, TMED8, SLC26A6, MACO1, SMIM19, MOSPD3, LCP1, CNIH4, VPS52, SLC34A2, DAPK3,
FCSK, IFT70A, GPRC5A, FBXO24, TMEM60, HNRNPUL1, SNW1, ETS1, RPL6, ESM1, EFL1, ZSWIM9, FGF3, CSRNP1, COL10A1, H2BW2, SNX3, CAMK2D, INPP4A, ATXN7L3, PMM2, PFDN6, ARPC4, NCOA1, SLC28A1
